GO term: amyloid-beta binding
Species: Canis lupus familiaris
Database: Gene Ontology annotations
Description: Binding to an amyloid-beta peptide/protein.
Identifier: GO:0001540
Synonyms: beta-amyloid binding
Parent terms: is a peptide binding
Aspect: molecular function
Evidence codes: IBA biological aspect of ancestor; IEA electronic annotation; ISS sequence or structural similarity

Genes annotated directly (4):
- APBB1 (amyloid beta precursor protein binding family B member 1): enables, IEA; IBA
- APBB2 (amyloid beta precursor protein binding family B member 2): enables, IEA; IBA
- APBB3 (amyloid beta precursor protein binding family B member 3): enables, IEA; IBA
- APOE (apolipoprotein E): enables, ISS; IEA

Genes annotated directly: enables, IEA (29):
ADRB2, APBA2, APOA1, CALCR, CD36, CLU, CRYAB, DLGAP3, EPHB2, FBXO2, FPR2, FZD4, FZD5, GPRASP2, GSAP, ITGA2, ITGB2, ITM2C, LDLRAD3, LDLRAP1, PCSK1N, PFDN2, PFDN5, PRNP, SORL1,
TGFB2, TLR2, TM2D1, VBP1

Genes annotated directly: enables, IBA; IEA (4):
APBA1, APBA3, ITM2B, MSR1
